# Iqsec3

Organism: Mus musculus
Source: miEAA, miRTarBase mature

microRNAs (5):
mmu-miR-377-3p, mmu-miR-466q, mmu-miR-342-3p, mmu-miR-136-5p, mmu-miR-2136
